calcineurin-mediated signaling
Mus musculus, Gene Ontology annotations

Any intracellular signal transduction in which the signal is passed on within the cell by activation of a transcription factor as a consequence of dephosphorylation by Ca(2+)-activated calcineurin. The process begins with calcium-dependent activation of the phosphatase calcineurin. Calcineurin is a calcium- and calmodulin-dependent serine/threonine protein phosphatase with a conserved function in eukaryotic species from yeast to humans. In yeast and fungi, calcineurin regulates stress signaling and cell cycle, and sporulation and virulence in pathogenic fungi. In metazoans, calcineurin is involved in cell commitment, organogenesis and organ development and immune function of T-lymphocytes. By a conserved mechanism, calcineurin phosphatase activates fungal Crz1 and mammalian NFATc by dephosphorylation and translocation of these transcription factors to the nucleus to regulate gene expression.

Identifier: GO:0097720
Synonyms: calcineurin-mediated signalling
Parent terms: is a calcium-mediated signaling
Child terms with annotated genes: calcineurin-NFAT signaling cascade (17)
Aspect: biological process
Evidence codes: IBA biological aspect of ancestor; IEA electronic annotation; ISO sequence orthology; ISS sequence or structural similarity

Genes annotated directly (11):
- Calm1 (calmodulin 1): involved in, IBA; IEA; ISO
- Calm2 (calmodulin 2): involved in, IBA; IEA; ISO
- Calm3 (calmodulin 3): involved in, IBA; IEA; ISO
- Calml3 (calmodulin-like 3): involved in, IBA
- Cyp19a1 (cytochrome P450, family 19, subfamily a, polypeptide 1): involved in, ISO
- Nr5a1 (nuclear receptor subfamily 5, group A, member 1): involved in, ISO; IEA
- Nr5a2 (nuclear receptor subfamily 5, group A, member 2): involved in, ISO
- Ppp3ca (protein phosphatase 3, catalytic subunit, alpha isoform): involved in, IEA; ISO
- Ppp3cb (protein phosphatase 3, catalytic subunit, beta isoform): involved in, IEA; ISS; IBA; ISO
- Ppp3cc (protein phosphatase 3, catalytic subunit, gamma isoform): involved in, IEA; IBA
- Ppp3r2 (protein phosphatase 3, regulatory subunit B, alpha isoform (calcineurin B, type II)): involved in, IBA

Further genes annotated to more specific terms (14):
- Nfatc2 (nuclear factor of activated T cells, cytoplasmic, calcineurin dependent 2)
- Dyrk1a (dual-specificity tyrosine phosphorylation regulated kinase 1a)
- Ppp3r1 (protein phosphatase 3, regulatory subunit B, alpha isoform (calcineurin B, type I))
- Tprg1l (transformation related protein 63 regulated 1 like)
- Rcan1 (regulator of calcineurin 1)
- Nfatc4 (nuclear factor of activated T cells, cytoplasmic, calcineurin dependent 4)
- Adgrb2 (adhesion G protein-coupled receptor B2)
- Nfatc3 (nuclear factor of activated T cells, cytoplasmic, calcineurin dependent 3)
- Akap5 (A kinase anchor protein 5)
- Orai1 (ORAI calcium release-activated calcium modulator 1)
- Nfam1 (Nfat activating molecule with ITAM motif 1)
- Nfat5 (nuclear factor of activated T cells 5)
- Nfatc1 (nuclear factor of activated T cells, cytoplasmic, calcineurin dependent 1)
- Rcan2 (regulator of calcineurin 2)
